Organism: Candidozyma auris
Source: Gene Ontology annotations
Aspect: biological process
Evidence codes: IEA electronic annotation

Genes annotated directly: acts upstream of or within, IEA (7):
B9J08_004593, B9J08_003518, CJI97_002493, CJI97_004859, CJI97_000678, CJI97_000494, CJI97_003591

GO term: sodium ion transport
The directed movement of sodium ions (Na+) into, out of or within a cell, or between cells, by means of some agent such as a transporter or pore.
Identifier: GO:0006814
Synonyms: sodium transport
Parent terms: is a metal ion transport
